Gene list: Regulation of Cell Communication by Electrical Coupling (GO:0010649)
Species: Homo sapiens
Database: Enrichr library GO Biological Process 2026
Set type: genes annotated to a Gene Ontology biological process
Resource: http://www.geneontology.org/

Genes (14):
- PDE4D (phosphodiesterase 4D)
- SLC8A1 (solute carrier family 8 member A1)
- CALM1 (calmodulin 1)
- CAV1 (caveolin 1)
- CAMK2D (calcium/calmodulin dependent protein kinase II delta)
- IRX3 (iroquois homeobox 3)
- CALM3 (calmodulin 3)
- TRDN (triadin)
- ANK3 (ankyrin 3)
- SRI (sorcin)
- CASQ2 (calsequestrin 2)
- HRC (histidine rich calcium binding protein)
- ASPH (aspartate beta-hydroxylase)
- CALM2 (calmodulin 2)
